Proximal finger joint hyperextensibility
Homo sapiens, Human Phenotype Ontology gene annotations

Identifier: HP:0005190
Parent terms: is a Hyperextensibility of the finger joints

Genes with this phenotype in their diseases (1):
- LMX1B (LIM homeobox transcription factor 1 beta): Nail-patella syndrome (ORPHA:2614, occasional)
